Phenotype: Abnormal saccadic eye movements
Species: Homo sapiens
Database: Human Phenotype Ontology gene annotations
Description: An abnormality of eye movement characterized by impairment of fast (saccadic) eye movements.
Identifier: HP:0000570
Synonyms: Abnormality of saccadic eye movements
Parent terms: is a Abnormality of eye movement
Child terms with annotated genes: Slow saccadic eye movements (44); Hypometric saccades (20); Dysmetric saccades (19); Hypermetric saccades (12); Saccadic oscillation (26); Saccadic intrusion (3)

Genes with this phenotype in their diseases (17):
- DAGLA (diacylglycerol lipase alpha): benign paroxysmal tonic upgaze of childhood with ataxia (OMIM:168885, 1/3)
- FXN (frataxin): Friedreich ataxia (ORPHA:95, frequent)
- GBA1 (glucosylceramidase beta 1): Gaucher disease-ophthalmoplegia-cardiovascular calcification syndrome (ORPHA:2072, very rare)
- GBA2 (glucosylceramidase beta 2): Autosomal recessive cerebellar ataxia with late-onset spasticity (ORPHA:352641, frequent)
- INPP5E (inositol polyphosphate-5-phosphatase E): Joubert syndrome 1 (OMIM:213300)
- ITPR1 (inositol 1,4,5-trisphosphate receptor type 1): Spinocerebellar ataxia type 29 (ORPHA:208513, frequent)
- KIF1A (kinesin family member 1A): Autosomal spastic paraplegia type 30 (ORPHA:101010, frequent)
- MAPT (microtubule associated protein tau): Classic progressive supranuclear palsy syndrome (ORPHA:240071, frequent); Progressive supranuclear palsy-predominant parkinsonism syndrome (ORPHA:240085, very frequent); Progressive supranuclear palsy-corticobasal syndrome (ORPHA:240103, frequent)
- MAU2 (MAU2 sister chromatid cohesion factor): Cornelia de Lange syndrome 7 (OMIM:621570, 1/1)
- PNKP (polynucleotide kinase 3'-phosphatase): Ataxia-oculomotor apraxia type 4 (ORPHA:459033, occasional)
- PRNP (prion protein (Kanno blood group)): Huntington disease-like 1 (ORPHA:157941, occasional)
- SOX3 (SRY-box transcription factor 3): X-linked intellectual disability with isolated growth hormone deficiency (ORPHA:67045, occasional)
- SYNE1 (spectrin repeat containing nuclear envelope protein 1): Autosomal recessive ataxia, Beauce type (ORPHA:88644, occasional)
- TMEM216 (transmembrane protein 216): Joubert syndrome 2 (OMIM:608091)
- TUBB3 (tubulin beta 3 class III): Cortical dysgenesis with pontocerebellar hypoplasia due to TUBB3 mutation (ORPHA:300570, occasional)
- VPS13D (vacuolar protein sorting 13 homolog D): Autosomal recessive cerebellar ataxia-movement disorder syndrome (ORPHA:95434, frequent)
- VPS41 (VPS41 subunit of HOPS complex): Autosomal recessive cerebellar ataxia-movement disorder syndrome (ORPHA:95434, frequent)

Genes in whose patients this phenotype was looked for and not seen (2):
- ITPR1 : spinocerebellar ataxia type 29 (OMIM:117360, 0/3)
- PPFIA3 (PPFI scaffold protein A3): PPFIA3-related neurodevelopmental disorder (OMIM:621122, 0/3)

Further genes annotated to more specific terms (88):
AFG3L2, AGTPBP1, ALK, ALS2, ANO10, APTX, ATP13A2, ATP1A2, ATP1A3, ATP2B3, ATXN1, ATXN2, ATXN3, ATXN7, ATXN8, ATXN8OS, CACNA1A, CACNA1G, CHP1, CLCN7, COQ5, CTSA, DARS2, DHX16, DNAJC6,
EEF2, EEFSEC, ELOVL5, FBXO7, FRMD5, GDAP2, GJC2, GRM1, HACE1, KCNN2, KIF1B, LIN28B, LMO1, LRRC7, MECR, MFN2, MME, MRE11, MT-TL2, MYCN, MYORG, NDUFA13, NKX6-2, NOP56, NPHP1,
OSTM1, PDYN, PEX10, PEX2, PHOX2B, PIK3R5, PLA2G6, PLD3, PRDX3, PTRHD1, RHOBTB2, SCN2A, SCP2, SCYL1, SHMT2, SLC1A3, SLC2A1, SLC35A2, SLC44A1, SLC6A3, SNCA, SNX10, SPTBN2, SYT2, TCIRG1,
TGM6, THAP11, TMEM240, TNFSF11, TNR, TPP1, TSPOAP1, TUBA4A, TUBB4A, UBAP1, VAMP1, VPS13A, XRCC1
